Organism: Gallus gallus
Source: miRDB v6.0
Method: targets predicted by MirTarget, scored from 50 to 100; a score above 80 is most likely real

Predicted targets, score 80 to 90 (77):
SYNM, FRRS1, VGLL4, LPP, XKR6, CBX7, ITPK1, TFAP2B, BRINP3, BCL7A, ARFGEF2, PSD3, FAM110A, IDE, GSK3A, PIP4K2A, LOC100857573, MBTPS2, MAU2, LDB2, EYA4, FBXO8, CISD2, GARRE1, PIK3R5,
KCNA4, RALGAPB, CCNJ, FBXL17, SRSF10, TAPBPL, SCARI82, SVOPL, MAP2, AUTS2, REEP2, CENPU, TMEM125, SGPL1, DPF3, PSMC3IP, PTPRR, TRAF2, TMEM163, NEK9, MFSD13A, SLC9A9, ANAPC10, GABRA1, TSR1,
TPM3, BCO1, IGDCC4, PHF21B, SBNO1, MSI2, CCDC6, PRR16, TMTC2, DKC1, ANGEL1, THSD1, EPHA4, EPHA8, CHIC1, NARF, SCG3, GPR85, MOCS1, TMEM59, SV2C, SLC25A29, CHST15, MBNL3, WIF1,
HUS1, GATAD2A

Predicted targets, score 90 to 100 (29):
- ESR2 (estrogen receptor 2)
- NIPAL2 (NIPA like domain containing 2)
- ACOT9 (acyl-CoA thioesterase 9)
- TMEM250 (transmembrane protein 250)
- SP4 (Sp4 transcription factor)
- WDR53 (WD repeat domain 53)
- ENC1 (ectodermal-neural cortex 1)
- CADM2 (cell adhesion molecule 2)
- YY2 (YY2 transcription factor)
- KIAA0319 (KIAA0319)
- WDSUB1 (WD repeat, sterile alpha motif and U-box domain containing 1)
- CBX4 (chromobox 4)
- ITGB1 (integrin subunit beta 1)
- FGF1 (fibroblast growth factor 1)
- DCUN1D3 (defective in cullin neddylation 1 domain containing 3)
- ONECUT2 (one cut homeobox 2)
- MAP4K4 (mitogen-activated protein kinase kinase kinase kinase 4)
- BAG1 (BCL2 associated athanogene 1)
- HAUS6 (HAUS augmin like complex subunit 6)
- MAP3K14 (mitogen-activated protein kinase kinase kinase 14)
- KIAA1328 (KIAA1328)
- BCR (BCR activator of RhoGEF and GTPase)
- ARHGEF16 (Rho guanine nucleotide exchange factor 16)
- MLLT10 (myeloid/lymphoid or mixed-lineage leukemia; translocated to, 10)
- RAD51B (RAD51 paralog B)
- EPB41L1 (erythrocyte membrane protein band 4.1 like 1)
- KCTD6 (potassium channel tetramerization domain containing 6)
- EAF2 (ELL associated factor 2)
- TMPO (thymopoietin)

Transcript models since retired from RefSeq, score 80 or more (83):
- XM_003641852
- XM_004937339
- XM_004937722
- XM_004937723
- XM_004937725
- XM_004937731
- XM_004938482
- XM_004939343
- XM_004942428
- XM_004942430
- XM_015277301
- XM_015278245
- XM_015278246
- XM_015278247
- XM_015278248
- XM_015278249
- XM_015278253
- XM_015278254
- XM_015278255
- XM_015280096
- XM_015280620
- XM_015281260
- XM_015282021
- XM_015283805
- XM_015286922
- XM_015286924
- XM_015286929
- XM_015286930
- XM_015286931
- XM_015286932
- XM_015287271
- XM_015287395
- XM_015288603
- XM_015288794
- XM_015288799
- XM_015288805
- XM_015288813
- XM_015289318
- XM_015289319
- XM_015289322
- XM_015289323
- XM_015289325
- XM_015289327
- XM_015289328
- XM_015289329
- XM_015289330
- XM_015289331
- XM_015289332
- XM_015289333
- XM_015289334
- XM_015289339
- XM_015289340
- XM_015289342
- XM_015290685
- XM_015290752
- XM_015291435
- XM_015291436
- XM_015291438
- XM_015291439
- XM_015291440
- XM_015292519
- XM_015293637
- XM_015294823
- XM_015296167
- XM_015296168
- XM_015296170
- XM_015296171
- XM_015296172
- XM_015296173
- XM_015296176
- XM_015296177
- XM_015296178
- XM_015296180
- XM_015296182
- XM_015296183
- XM_015296185
- XM_015296226
- XM_015296227
- XM_015296236
- XM_015300041
- XM_015302447
- XM_414420
- XM_418324

microRNA: gga-miR-1737
